Organism: Homo sapiens
Source: Gene Ontology annotations
Aspect: biological process
Evidence codes: IEA electronic annotation; IMP mutant phenotype

Genes annotated directly (2):
- NAXE (NAD(P)HX epimerase): involved in, IMP PMID:27616477
- NAXD (NAD(P)HX dehydratase): involved in, IEA

Further genes annotated to more specific terms (101):
- ACACB (acetyl-CoA carboxylase beta)
- ACO1 (aconitase 1)
- ADPGK (ADP dependent glucokinase)
- AFMID (arylformamidase)
- ALDH1L1 (aldehyde dehydrogenase 1 family member L1)
- ALDH1L2 (aldehyde dehydrogenase 1 family member L2)
- ALDOA (aldolase, fructose-bisphosphate A)
- ALDOB (aldolase, fructose-bisphosphate B)
- ALDOC (aldolase, fructose-bisphosphate C)
- ASPDH (aspartate dehydrogenase domain containing)
- BPGM (bisphosphoglycerate mutase)
- DERA (deoxyribose-phosphate aldolase)
- ENO1 (enolase 1)
- ENO2 (enolase 2)
- ENO3 (enolase 3)
- ENO4 (enolase 4)
- FMO2 (flavin containing dimethylaniline monoxygenase 2)
- FOXK1 (forkhead box K1)
- FOXK2 (forkhead box K2)
- G6PD (glucose-6-phosphate dehydrogenase)
- GAPDH (glyceraldehyde-3-phosphate dehydrogenase)
- GAPDHS (glyceraldehyde-3-phosphate dehydrogenase, spermatogenic)
- GCK (glucokinase)
- GOT1 (glutamic-oxaloacetic transaminase 1)
- GOT2 (glutamic-oxaloacetic transaminase 2)
- GPD1L (glycerol-3-phosphate dehydrogenase 1 like)
- GPD2 (glycerol-3-phosphate dehydrogenase 2)
- GPI (glucose-6-phosphate isomerase)
- H6PD (hexose-6-phosphate dehydrogenase/glucose 1-dehydrogenase)
- HAAO (3-hydroxyanthranilate 3,4-dioxygenase)
- HK1 (hexokinase 1)
- HK2 (hexokinase 2)
- HK3 (hexokinase 3)
- HKDC1 (hexokinase domain containing 1)
- IDH1 (isocitrate dehydrogenase (NADP(+)) 1)
- IDH2 (isocitrate dehydrogenase (NADP(+)) 2)
- IDO1 (indoleamine 2,3-dioxygenase 1)
- IDO2 (indoleamine 2,3-dioxygenase 2)
- KMO (kynurenine 3-monooxygenase)
- KYNU (kynureninase)
- LDHA (lactate dehydrogenase A)
- LDHB (lactate dehydrogenase B)
- MDH1 (malate dehydrogenase 1)
- MDH1B (malate dehydrogenase 1B)
- MDH2 (malate dehydrogenase 2)
- ME1 (malic enzyme 1)
- NADK (NAD kinase)
- NADK2 (NAD kinase 2, mitochondrial)
- NADSYN1 (NAD synthetase 1)
- NAMPT (nicotinamide phosphoribosyltransferase)
- NAPRT (nicotinate phosphoribosyltransferase)
- NMNAT1
- NMNAT2
- NMNAT3
- NMRK1 (nicotinamide riboside kinase 1)
- NMRK2 (nicotinamide riboside kinase 2)
- NNMT (nicotinamide N-methyltransferase)
- NNT
- NOCT (nocturnin)
- NOX1 (NADPH oxidase 1)
- NUDT12 (nudix hydrolase 12)
- NUDT17 (nudix hydrolase 17)
- PARP14 (poly(ADP-ribose) polymerase family member 14)
- PC (pyruvate carboxylase)
- PFKFB1 (6-phosphofructo-2-kinase/fructose-2,6-biphosphatase 1)
- PFKFB2 (6-phosphofructo-2-kinase/fructose-2,6-biphosphatase 2)
- PFKFB3 (6-phosphofructo-2-kinase/fructose-2,6-biphosphatase 3)
- PFKFB4 (6-phosphofructo-2-kinase/fructose-2,6-biphosphatase 4)
- PFKL (phosphofructokinase, liver type)
- PFKM (phosphofructokinase, muscle)
- PFKP (phosphofructokinase, platelet)
- PGAM1 (phosphoglycerate mutase 1)
- PGAM2 (phosphoglycerate mutase 2)
- PGAM4 (phosphoglycerate mutase family member 4)
- PGD (phosphogluconate dehydrogenase)
- PGK1 (phosphoglycerate kinase 1)
- PGK2 (phosphoglycerate kinase 2)
- PGLS (6-phosphogluconolactonase)
- PGM1 (phosphoglucomutase 1)
- PKLR (pyruvate kinase L/R)
- PKM (pyruvate kinase M1/2)
- PNP (purine nucleoside phosphorylase)
- PRPS2 (phosphoribosyl pyrophosphate synthetase 2)
- QPRT (quinolinate phosphoribosyltransferase)
- RBKS (ribokinase)
- RPE (ribulose-5-phosphate-3-epimerase)
- RPEL1 (ribulose-5-phosphate-3-epimerase like 1)
- RPIA (ribose 5-phosphate isomerase A)
- SARM1 (sterile alpha and TIR motif containing 1)
- SHPK (sedoheptulokinase)
- SLC22A13 (solute carrier family 22 member 13)
- SLC25A11 (solute carrier family 25 member 11)
- SLC25A12 (solute carrier family 25 member 12)
- SLC25A13 (solute carrier family 25 member 13)
- SLC25A18 (solute carrier family 25 member 18)
- SLC25A22 (solute carrier family 25 member 22)
- TALDO1 (transaldolase 1)
- TKT (transketolase)
- TPI1 (triosephosphate isomerase 1)
- UCP2 (uncoupling protein 2)
- VCP (valosin containing protein)

GO term: nicotinamide nucleotide metabolic process
The chemical reactions and pathways involving nicotinamide nucleotides, any nucleotide that contains combined nicotinamide.
Identifier: GO:0046496
Synonyms: nicotinamide nucleotide metabolism
Parent terms: is a nucleotide metabolic process; is a pyridine-containing compound metabolic process
Child terms with annotated genes: glycolytic process (37); NADP+ metabolic process (31); nicotinamide nucleotide biosynthetic process (20); NAD+ metabolic process (42)
